Set: RPSA
Species: Homo sapiens
Database: Harmonizome dataset Pathway Commons Protein-Protein Interactions
Description: ribosomal protein SA. Laminins, a family of extracellular matrix glycoproteins, are the major noncollagenous constituent of basement membranes. They have been implicated in a wide variety of biological processes including cell adhesion, differentiation, migration, signaling, neurite outgrowth and metastasis. Many of the effects of laminin are mediated through interactions with cell surface receptors. These receptors include members of the integrin family, as well as non-integrin laminin-binding proteins. This gene encodes a high-affinity, non-integrin family, laminin receptor 1. This receptor has been variously called 67 kD laminin receptor, 37 kD laminin receptor precursor (37LRP) and p40 ribosome-associated protein. The amino acid sequence of laminin receptor 1 is highly conserved through evolution, suggesting a key biological function. It has been observed that the level of the laminin receptor transcript is higher in colon carcinoma tissue and lung cancer cell line than their normal counterparts. Also, there is a correlation between the upregulation of this polypeptide in cancer cells and their invasive and metastatic phenotype. Multiple copies of this gene exist, however, most of them are pseudogenes thought to have arisen from retropositional events. Two alternatively spliced transcript variants encoding the same protein have been found for this gene. [provided by RefSeq, Jul 2008] (NCBI Entrez Gene Database, 3921)
Link: http://www.ncbi.nlm.nih.gov/gene/3921
Set type: interacting protein
Association: protein-protein associations from low-throughput or high-throughput protein-protein interaction data
Measurement: association by data aggregation

Genes (1548):
A2M, AAK1, AARS1, ABCD1, ABCD3, ABCE1, ABHD12, ACACA, ACADVL, ACAT1, ACD, ACLY, ACO2, ACOT8, ACOT9, ACOX1, ACP1, ACSM3, ACTA2, ACTB, ACTC1, ACTG1, ACTG2, ACTL6A, ACTN1,
ACTN4, ACTR2, ACTR3, ADAMTSL4, ADAR, ADRM1, AFDN, AFG3L2, AGBL1, AGO1, AGO3, AGRN, AHCY, AHNAK, AIFM1, AIMP1, AIMP2, AK2, AKAP1, AKAP8, AKR7A2, ALB, ALDH18A1, ALDH3A2, ALDOA,
ALG1, ALKBH7, ALYREF, ANKH, ANKHD1, ANKRD17, ANP32A, ANP32B, ANXA1, ANXA2, ANXA6, AP2A1, AP2B1, AP2M1, AP2S1, APC2, APEX1, APOB, APOE, APRT, ARCN1, ARF5, ARFGEF2, ARG1, ARHGEF2,
ARL2, ARL8A, ARNT, ARPC3, ARRB1, ARSB, ASAH1, ASCC2, ASCC3, ASF1A, ASF1B, ASPH, ATAD3A, ATP1A1, ATP1B3, ATP2A2, ATP5F1A, ATP5F1B, ATP5F1C, ATP5F1D, ATP5ME, ATP5MF, ATP5MG, ATP5MK, ATP5PB,
ATP5PD, ATP5PF, ATP5PO, ATP9A, ATXN10, ATXN2L, AUP1, AURKA, AURKB, AZI2, BAG2, BAG3, BASP1, BAX, BCAP31, BCAS2, BCLAF1, BLVRB, BMP2K, BMS1, BOLA2, BRCA1, BRI3BP, BSG, BUB3,
BUD23, BUD31, BYSL, BZW1, C10orf90, C1QBP, C3, CACYBP, CAD, CALCOCO2, CALM1, CALR, CAMK1D, CAMK2D, CAMK2G, CAMKK2, CAND1, CANX, CAPN1, CAPNS1, CAPRIN1, CAPZA1, CAPZA2, CAPZB, CARM1,
CAT, CAVIN1, CAVIN3, CBL, CBX3, CBX5, CCAR1, CCDC124, CCDC47, CCDC68, CCDC85C, CCDC86, CCNT1, CCT2, CCT3, CCT4, CCT5, CCT6A, CCT7, CCT8, CD2AP, CD4, CDC42, CDC5L, CDIPT,
CDK1, CDK2AP1, CDK3, CENPE, CEPT1, CFL1, CHCHD1, CHCHD2, CHCHD3, CHCHD6, CHD4, CHLSN, CHMP2A, CHMP4B, CHP1, CIRBP, CKAP4, CKAP5, CKB, CLEC4G, CLIC1, CLNS1A, CLPB, CLPP, CLPX,
CLTA, CLTC, CMAS, CNBP, CNOT1, CNP, COASY, COL8A1, COPA, COPB1, COPB2, COPE, COPS5, CORO1C, COX17, COX4I1, COX5A, COX6C, COXFA4, CPSF1, CPSF2, CPSF6, CPSF7, CPT1A, CPT2,
CRKL, CSDE1, CSE1L, CSF2RA, CSNK1A1, CSNK2A1, CSNK2A2, CSNK2B, CSTF3, CTCF, CTNNB1, CTSD, CTSH, CUL1, CWF19L1, CYB5B, CYB5R3, CYB5R4, CYCS, DAD1, DAP3, DARS1, DARS2, DAZAP1, DBN1,
DBR1, DCAF1, DCD, DCTN6, DDA1, DDB1, DDOST, DDR1, DDRGK1, DDX1, DDX17, DDX18, DDX20, DDX21, DDX23, DDX27, DDX28, DDX39B, DDX3X, DDX3Y, DDX4, DDX42, DDX47, DDX5, DDX50,
DDX54, DDX55, DDX56, DDX6, DECR1, DEK, DHCR24, DHCR7, DHRS2, DHRS7, DHRS7B, DHX15, DHX16, DHX30, DHX57, DHX9, DIAPH1, DIS3, DKC1, DLAT, DLST, DNAH2, DNAJA1, DNAJA2, DNAJA3,
DNAJA4, DNAJB11, DNAJC10, DNAJC11, DNAJC13, DNAJC7, DNAJC9, DNM2, DNMT1, DPM1, DPY30, DRG1, DSC1, DSG1, DSP, DST, DUS3L, DYNC1H1, DYNC1I2, DYNC1LI1, DYNC1LI2, DYNC2H1, DYNLL1, EBNA1BP2, ECE1,
ECPAS, EDC4, EEA1, EEF1A1, EEF1A1P5, EEF1A2, EEF1B2, EEF1D, EEF1G, EEF2, EFTUD2, EGFR, EIF1AX, EIF2B4, EIF2S1, EIF2S2, EIF2S3, EIF3A, EIF3B, EIF3C, EIF3CL, EIF3D, EIF3E, EIF3F, EIF3G,
EIF3H, EIF3I, EIF3J, EIF3K, EIF3L, EIF3M, EIF4A1, EIF4A2, EIF4A3, EIF4B, EIF4E, EIF4EBP3, EIF4G1, EIF4G2, EIF4G3, EIF4H, EIF5, EIF5A, EIF5A2, EIF5AL1, ELAVL1, ELOB, ELOC, EMD, EMG1,
ENO1, EP400, EPB41, EPB41L1, EPB41L5, EPHX1, EPN1, EPPK1, EPRS1, EPS15, EPS15L1, ERH, ERLIN1, ERLIN2, ESD, ESF1, ESR1, ESYT1, ESYT2, ETF1, EWSR1, EXOSC10, EXOSC4, EXOSC5, EXOSC6,
EZR, FAF1, FAM120A, FAM151B, FAM162A, FAM186B, FANCD2, FANCI, FAR1, FARSB, FASN, FASTKD2, FAU, FBL, FBXO22, FER, FERMT3, FGFBP1, FIP1L1, FKBP4, FKBP8, FLG2, FLII, FLNA, FLNB,
FLNC, FLOT1, FMR1, FN1, FNTA, FSCN1, FTSJ3, FUBP1, FUBP3, FUS, FXR1, G3BP1, G3BP2, GAK, GALK1, GANAB, GAPDH, GART, GCN1, GEMIN4, GEMIN5, GID8, GIGYF1, GLRX3, GLYR1,
GMPS, GNAI2, GNAI3, GNB1, GNB1L, GNB2, GNB3, GNB4, GNL2, GNL3, GNMT, GOLGA2, GOLGA4, GOLGA7, GOLGB1, GP1BB, GPATCH4, GPC4, GPRC5A, GRB2, GRPEL1, GRWD1, GSK3A, GSK3B, GSN,
GSTK1, GSTP1, GTF2B, GTF2I, GTF3C1, GTF3C2, GTF3C3, GTF3C4, GTF3C5, GTPBP10, GTPBP4, GYS1, H1-1, H1-10, H1-2, H1-3, H1-4, H1-5, H1-6, H2AC1, H2AC12, H2AC13, H2AC14, H2AC19, H2AC20,
H2AC25, H2AC4, H2AC6, H2AC7, H2AJ, H2BC11, H2BC12, H2BC12L, H2BC13, H2BC14, H2BC15, H2BC17, H2BC18, H2BC21, H2BC26, H2BC3, H2BC5, H2BC7, H2BC9, H3-3A, H3-4, H3C15, H3C2, H4C6, HACD3,
HADHA, HADHB, HARS2, HAX1, HBA2, HBD, HBE1, HBG1, HBG2, HBZ, HDAC1, HDAC2, HDAC5, HDAC6, HDLBP, HEATR1, HEBP1, HEXIM1, HIP1, HIP1R, HK2, HM13, HMGA1, HMGB1, HMGB2,
HNRNPA0, HNRNPA1, HNRNPA1L2, HNRNPA2B1, HNRNPA3, HNRNPAB, HNRNPC, HNRNPCL1, HNRNPD, HNRNPDL, HNRNPF, HNRNPH1, HNRNPH2, HNRNPH3, HNRNPK, HNRNPL, HNRNPLL, HNRNPM, HNRNPR, HNRNPU, HNRNPUL1, HNRNPUL2, HP1BP3, HPSE, HRNR,
HSD17B10, HSD17B12, HSD17B4, HSP90AA1, HSP90AB1, HSP90B1, HSPA1B, HSPA1L, HSPA4, HSPA5, HSPA6, HSPA8, HSPA9, HSPB1, HSPBP1, HSPD1, HSPE1, HSPH1, HTATSF1, IARS1, IARS2, IDS, IFI16, IGF2BP1, IGF2BP2,
IGF2BP3, IGF2R, IGHG1, IKBKE, IL7R, ILF2, ILF3, ILRUN, IMMT, IMP3, IMPDH2, INPPL1, INTS1, IPO5, IPO7, IQGAP1, IRAK1, IRS4, IST1, ITCH, ITGA4, ITGA5, ITGA6, ITGB4, ITSN2,
JUP, KARS1, KCNAB1, KCNAB2, KCTD12, KDM1A, KHDRBS1, KHSRP, KIDINS220, KIF2A, KIF2C, KIF5B, KIFC1, KLB, KPNA2, KPNB1, KRT1, KRT10, KRT13, KRT14, KRT15, KRT16, KRT17, KRT18, KRT19,
KRT2, KRT4, KRT5, KRT6A, KRT6B, KRT6C, KRT7, KRT73, KRT77, KRT78, KRT8, KRT80, KRT9, KRTCAP2, KTN1, LACTB, LAMA2, LAMA5, LAMB2, LAMP1, LARP1, LARP1B, LARP4, LARP4B, LARS1,
LCK, LDHA, LDHB, LETM1, LGALS1, LGALS3BP, LIMA1, LMAN1, LMAN2, LMNA, LMNB1, LONP1, LRPPRC, LRRC59, LRRK2, LSM12, LSM14A, LSM3, LSM6, LUC7L3, LUZP2, LYAR, LYPLA1, LYPLA2, LYPLAL1,
LYZ, M6PR, MACC1, MACF1, MACROD1, MACROH2A1, MAD2L1, MAGT1, MAIP1, MAMDC2, MAN1B1, MAP1A, MAP1B, MAP1S, MAP3K11, MAP4, MAPK1, MAPK14, MAPK8, MAPRE1, MARCKS, MARK1, MARK2, MARK3, MARK4,
MARS1, MATR3, MBNL1, MCCC1, MCCC2, MCM2, MCM3, MCM4, MCM5, MCM7, MDH1, MDH2, MDM2, MDN1, ME2, MELK, MEMO1, MET, MICU1, MICU2, MIDEAS, MIF, MKI67, MLEC, MLF2,
MLLT11, MME, MMS19, MOGS, MOV10, MPHOSPH10, MPO, MRE11, MRM1, MRPL12, MRPL15, MRPL17, MRPL18, MRPL19, MRPL40, MRPL41, MRPL43, MRPL48, MRPL9, MRPS12, MRPS14, MRPS15, MRPS16, MRPS17, MRPS18B,
MRPS2, MRPS22, MRPS23, MRPS26, MRPS27, MRPS28, MRPS31, MRPS34, MRPS35, MRPS7, MRPS9, MRTO4, MSH2, MSH6, MTA2, MTDH, MTFMT, MTHFD1, MTHFD1L, MTREX, MVP, MYBBP1A, MYG1, MYH10, MYH14,
MYH9, MYL12A, MYL6, MYO18A, MYO1B, MYO1C, MYO6, NAA15, NAA38, NACA, NANS, NAP1L1, NAPA, NARS1, NASP, NAT10, NCAPD3, NDUFA13, NDUFA2, NDUFA5, NDUFA8, NDUFAF3, NDUFAF4, NDUFS1, NDUFS3,
NDUFS7, NEDD4, NELFE, NENF, NIP7, NIPSNAP1, NKX3-1, NOA1, NOB1, NOC2L, NOC3L, NOC4L, NOLC1, NOM1, NOMO3, NONO, NOP14, NOP16, NOP2, NOP53, NOP56, NOP58, NOP9, NPM1, NQO1,
NQO2, NSUN2, NTPCR, NUAK1, NUCLEOLIN, NUDC, NUDT21, NUMA1, NUP153, NUP155, NUP188, NUP205, NUP210, NUP214, NUP93, NXF1, OBSL1, OCIAD2, OSBPL8, PABPC1, PABPC4, PABPN1, PAFAH1B3, PAICS, PARP1,
PCBP1, PCBP2, PCBP3, PCCA, PCCB, PCM1, PCMT1, PCNA, PCYOX1, PDCD10, PDCD6, PDCD6IP, PDHA1, PDHB, PDIA4, PDPK1, PELP1, PES1, PFDN2, PFKL, PFKP, PFN1, PGAM1, PGAM2, PGAM4,
PGAM5, PGGT1B, PGK1, PGRMC1, PGRMC2, PHB1, PHB2, PHF3, PHF5A, PHGDH, PI4KA, PICALM, PIGK, PIK3CA, PIK3R2, PIM1, PIN1, PKM, PKN1, PKN2, PKP3, PLCD3, PLEC, PLK1, PLRG1,
PLS3, PMVK, PNKD, PNO1, PNP, PNPLA6, POLD1, POLD2, POLD3, POLDIP2, POLDIP3, POLR1A, POLR1C, POLR1G, POLR2A, POLR2B, POLR2C, POLR2E, POLR2H, POLR2I, POLRMT, POP1, POT1, POTEE, POTEF,
PPA1, PPIA, PPID, PPIH, PPIL1, PPL, PPP1CA, PPP1CB, PPP1CC, PPP1R10, PPP2CB, PPP2R1A, PPP2R1B, PPP2R5C, PPP6C, PPT1, PRDX1, PRDX2, PRDX4, PRDX6, PRKAA1, PRKAA2, PRKAB1, PRKAB2, PRKACA,
PRKAG1, PRKAG2, PRKCA, PRKCD, PRKCSH, PRKDC, PRKRA, PRMT1, PRMT5, PRND, PROS1, PRP4K, PRPF19, PRPF3, PRPF31, PRPF4, PRPF6, PRPF8, PRPSAP2, PRRC2A, PRRC2C, PRUNE2, PSAT1, PSIP1, PSMA1,
PSMA2, PSMA4, PSMA6, PSMA7, PSMB1, PSMB2, PSMB4, PSMB5, PSMC1, PSMC2, PSMC3, PSMC4, PSMC5, PSMC6, PSMD1, PSMD11, PSMD12, PSMD13, PSMD2, PSMD3, PSMD4, PSMD6, PSMD9, PSME3, PSPC1,
PTBP1, PTBP3, PTCD3, PTGES3, PTK2B, PTMA, PTPN11, PTPN23, PTRH2, PUF60, PUM1, PUM3, PUS1, PXN, PYCR1, PYCR3, QARS, QKI, QPCTL, RAB10, RAB11A, RAB14, RAB1B, RAB21, RAB35,
RAB5C, RAB6A, RAB7A, RAC1, RAC2, RACK1, RAD23A, RAD50, RAN, RANBP1, RANBP2, RANBP9, RANGAP1, RAP1B, RAP2B, RARS1, RASAL3, RAVER1, RBBP4, RBBP7, RBM10, RBM14, RBM15, RBM17, RBM19,
RBM22, RBM26, RBM27, RBM28, RBM3, RBM39, RBM4, RBM42, RBM8A, RBMX, RCC1, RCC2, RCN2, RECQL, RFC1, RFC4, RFC5, RFT1, RNF114, RNF2, RNF8, RNMT, ROCK2, RPA1, RPL10,
RPL10A, RPL10L, RPL11, RPL12, RPL13, RPL13A, RPL13AP3, RPL14, RPL15, RPL17, RPL18, RPL18A, RPL19, RPL21, RPL22, RPL23, RPL23A, RPL24, RPL26, RPL26L1, RPL27, RPL27A, RPL28, RPL29, RPL3,
RPL30, RPL31, RPL32, RPL34, RPL35, RPL35A, RPL36, RPL36A, RPL36AL, RPL37, RPL37A, RPL38, RPL4, RPL5, RPL6, RPL7, RPL7A, RPL8, RPLP0, RPLP1, RPLP2, RPN1, RPN2, RPS10, RPS11,
RPS12, RPS13, RPS14, RPS15, RPS15A, RPS16, RPS17, RPS18, RPS19, RPS2, RPS20, RPS21, RPS23, RPS24, RPS25, RPS26, RPS27, RPS27A, RPS27L, RPS28, RPS29, RPS3, RPS3A, RPS4X, RPS5,
RPS6, RPS6KA1, RPS6KA3, RPS6KA4, RPS6KA6, RPS7, RPS8, RPS9, RRBP1, RRP12, RRS1, RSL1D1, RTCA, RTCB, RTRAF, RUVBL1, RUVBL2, S100A7, S100A8, S100A9, S1PR5, SACK1H, SACM1L, SACS, SAFB,
SAR1B, SARNP, SARS1, SART1, SART3, SCAF11, SCAMP3, SCAP, SCO2, SCRIB, SCYL2, SDAD1, SDCBP, SDF4, SDHA, SDHB, SEC11A, SEC11C, SEC22B, SEC23A, SEC24C, SEC31A, SEC31B, SEC61A1, SEC61B,
SEPTIN7, SERBP1, SERPINA12, SERPINB12, SET, SF1, SF3A1, SF3B1, SF3B2, SF3B3, SF3B4, SF3B5, SFPQ, SFXN1, SGPL1, SHMT2, SHOC2, SIK2, SIK3, SIRT7, SKIC3, SKIC8, SKP1, SLC16A1, SLC1A3,
SLC1A5, SLC25A1, SLC25A10, SLC25A11, SLC25A12, SLC25A13, SLC25A18, SLC25A3, SLC25A4, SLC25A5, SLC25A6, SLC27A2, SLC2A1, SLC2A5, SLC37A4, SLC3A2, SLIRP, SLTM, SMAD6, SMARCA4, SMARCA5, SMC2, SMC4, SMCHD1, SMURF2,
SND1, SNRNP200, SNRNP40, SNRNP70, SNRPA, SNRPA1, SNRPB2, SNRPC, SNRPD1, SNRPD2, SNRPD3, SNRPE, SNRPF, SNU13, SNX3, SOX15, SPAG17, SPATA7, SPCS1, SPCS2, SPCS3, SPIN1, SPR, SPTAN1, SPTBN1,
SPTLC1, SQSTM1, SREK1, SRI, SRM, SRP14, SRP9, SRPK1, SRPK2, SRPRA, SRPRB, SRRM1, SRRM2, SRSF1, SRSF11, SRSF2, SRSF3, SRSF4, SRSF5, SRSF6, SRSF7, SRSF9, SSB, SSBP1, SSR1,
SSR3, SSR4, SSRP1, ST13, STAT2, STAT3, STAT5B, STAU1, STIP1, STK10, STK3, STK33, STK4, STMN1, STOM, STOML2, STON2, STRAP, STUB1, SUB1, SUMO1, SUMO2, SUMO4, SUPT16H, SUPT4H1,
SURF4, SV2A, SYK, SYNCRIP, SYNE1, SYNGR1, SYNJ2BP, TAF15, TAGLN2, TANK, TARDBP, TARS1, TARS2, TBC1D15, TBK1, TBKBP1, TBL2, TCEAL1, TCERG1, TCOF1, TCP1, TECR, TF, TFAM, TFB2M,
TFG, TFRC, TGM2, TGM3, THBS1, THOC2, THRAP3, TIA1, TIAL1, TICAM2, TIMM10, TIMM23, TIMM50, TINF2, TJP1, TM9SF2, TMED1, TMED10, TMED2, TMED7, TMED9, TMEM109, TMEM205, TMEM33, TMPO,
TMX1, TNIK, TNK1, TNK2, TNPO1, TNPO2, TNPO3, TNRC6B, TNS2, TOE1, TOMM22, TOMM34, TOMM70, TOP1, TOP2A, TOP2B, TOX4, TP53BP1, TP63, TPI1, TPM3, TPR, TRAP1, TRIB3, TRIM11,
TRIM28, TRIP12, TRMT112, TRMT2A, TRMT6, TRMT61A, TSLIG3A, TSLIG3B, TSR1, TTC1, TTC9C, TTLL12, TTN, TUBA1A, TUBA1B, TUBA1C, TUBA4A, TUBB, TUBB2A, TUBB3, TUBB4A, TUBB4B, TUBB6, TUFM, TXN,
TYMS, U2AF1, U2AF2, U2SURP, UACA, UBA1, UBA52, UBAP2L, UBB, UBC, UBD, UBE2C, UBE2M, UBE2NL, UBE2O, UBE2U, UBL4A, UBL5, UBR4, UBR5, UBTF, UCK2, UFL1, ULK3, UNC45A,
UPF1, UPF2, UQCRC1, UQCRC2, USP10, USP11, USP34, USP39, USP7, USP9X, UTP14A, UTP18, UTP23, UTP3, UTRN, VAMP3, VAMP8, VAPA, VARS1, VASP, VAT1, VCAM1, VCL, VCP, VDAC1,
VDAC2, VDAC3, VGF, VHL, VIM, VPS35, VPS54, VTA1, WDR36, WDR5, WDR6, WWP1, WWP2, XAB2, XPO1, XPO5, XPOT, XRCC5, XRCC6, XRN2, YARS1, YBEY, YBX1, YBX3, YES1,
YTHDF2, YWHAB, YWHAE, YWHAG, YWHAQ, YWHAZ, ZBTB1, ZBTB4, ZC3H11A, ZC3H15, ZC3H4, ZC3HAV1, ZCCHC3, ZFP91, ZFR, ZMPSTE24, ZNF326, ZNF346, ZNF676, ZNF787, ZNG1F, ZRANB2, ZYX
